# maltose transmembrane transporter activity

Organism: Saccharomyces cerevisiae S288C
Source: Gene Ontology annotations
Aspect: molecular function
Evidence codes: IDA direct assay; ISS sequence or structural similarity

Enables the transfer of maltose from one side of a membrane to the other. Maltose is the disaccharide 4-O-alpha-D-glucopyranosyl-D-glucopyranose, an intermediate in the enzymatic breakdown of glycogen and starch.

Genes annotated directly (2):
- MPH2 (alpha-glucoside permease): enables, IDA PMID:12210897
- MPH3 (alpha-glucoside permease): enables, ISS PMID:12210897

Further genes annotated to more specific terms (1):
MAL11

Identifier: GO:0005363
Synonyms: maltose porter activity
Parent terms: is a disaccharide transmembrane transporter activity
Child terms with annotated genes: maltose:proton symporter activity (1)
